decreased histone H4 acetylation during vegetative growth
Schizosaccharomyces pombe, PomBase single-locus phenotype annotations

A cellular process phenotype observed in the vegetative growth phase of the life cycle in which histone H4 acetylation occurs to a lower extent than normal.

Identifier: FYPO:0005011
Synonyms: reduced histone H4 acetylation during vegetative growth
Parent terms: is a abnormal histone H4 acetylation during vegetative growth
Child terms with annotated genes: decreased histone H4-K5 acetylation during vegetative growth (2); decreased histone H4-K8 acetylation during vegetative growth (1); decreased histone H4-K12 acetylation during vegetative growth (4); decreased histone H4-K16 acetylation at telomere during vegetative growth (1)

Genes whose perturbation gives this phenotype (7):
- bdf1 (Swr1 complex bromodomain subunit Bdf1): bdf1delta (deletion, Western blot assay) PMID:22095079
- bdf2 (bromodomain-containing protein): bdf2delta (deletion, Western blot assay) PMID:22095079
- epl1 (NuA4 histone acetyltransferase core complex-Piccolo HAT module linker protein Epl1): epl1-FLEx-SL1 (partial_amino_acid_deletion, Not assayed or wild type, gel electrophoresis) PMID:37550452; epl1-FLEx-DCt (other, Not assayed or wild type, gel electrophoresis) PMID:37550452; epl1-FLEx-SL5 (partial_amino_acid_deletion, Not assayed or wild type, gel electrophoresis) PMID:37550452; 1 more
- hhf3 (histone H4 h4.3): hhf3-KR (amino_acid_mutation, Not assayed or wild type, Western blot assay) PMID:30992049
- mst1 (histone acetyltransferase, KAT5 family Mst1): mst1-L344S (amino_acid_mutation, Not assayed or wild type, Western blot assay) PMID:22095079
- swi1 (replication fork protection complex subunit Swi1): swi1delta (deletion, Western blot assay) PMID:30992049
- vid21 (NuA4 histone acetyltransferase complex scaffold subunit Vid21/Eaf1): vid21+ (wild_type, Knockdown, Western blot assay) PMID:30992049; vid21+ (wild_type, Knockdown, Western blot assay) PMID:22095079

Further genes annotated to more specific terms (5):
- alp5 (chromatin-remodeling complex subunit Arp4)
- cha4 (transcription factor Cha4)
- leo1 (RNA polymerase II-associated Paf1 complex protein Leo1)
- oca2 (serine/threonine protein kinase Oca2)
- set1 (histone H3-K4 methyltransferase Set1)
